Organism: Rattus norvegicus
Source: miEAA, GO Annotations indirect mature

microRNAs (2):
rno-miR-190a-5p, rno-miR-27b-3p

microRNA set: CCR2 chemokine receptor binding (GO:0031727)
